# Erectile dysfunction

Organism: Homo sapiens
Source: Human Phenotype Ontology gene annotations

A multidimensional but common male sexual dysfunction that involves an alteration in any of the components of the erectile response, including organic, relational and psychological.

Genes with this phenotype in their diseases (35):
- ABCD1 (ATP binding cassette subfamily D member 1): Adrenomyeloneuropathy (ORPHA:139399, frequent)
- AIP (AHR interacting HSP90 co-chaperone): Prolactinoma (ORPHA:2965, very frequent)
- ANOS1 (anosmin 1): Kallmann syndrome (ORPHA:478, very frequent)
- AR (androgen receptor): Kennedy disease (ORPHA:481, very frequent)
- BMP6 (bone morphogenetic protein 6): Symptomatic form of HFE-related hemochromatosis (ORPHA:465508, occasional)
- CCDC141 (coiled-coil domain containing 141): Kallmann syndrome (ORPHA:478, very frequent)
- CD4 (CD4 molecule): Whipple disease (ORPHA:3452, occasional)
- CDH23 (cadherin related 23): TSH-secreting pituitary adenoma (ORPHA:91347, frequent); Prolactinoma (ORPHA:2965, very frequent)
- CHD7 (chromodomain helicase DNA binding protein 7): Kallmann syndrome (ORPHA:478, very frequent)
- DCC (DCC netrin 1 receptor): Kallmann syndrome (ORPHA:478, very frequent)
- DUSP6 (dual specificity phosphatase 6): Kallmann syndrome (ORPHA:478, very frequent)
- EMX2 (empty spiracles homeobox 2): Kallmann syndrome (ORPHA:478, very frequent)
- FEZF1 (FEZ family zinc finger 1): Kallmann syndrome (ORPHA:478, very frequent)
- FGF17 (fibroblast growth factor 17): Kallmann syndrome (ORPHA:478, very frequent)
- FGF8 (fibroblast growth factor 8): Kallmann syndrome (ORPHA:478, very frequent)
- FGFR1 (fibroblast growth factor receptor 1): Kallmann syndrome (ORPHA:478, very frequent)
- FLRT3 (fibronectin leucine rich transmembrane protein 3): Kallmann syndrome (ORPHA:478, very frequent)
- GALC (galactosylceramidase): Adult Krabbe disease (ORPHA:206448, very rare)
- HESX1 (HESX homeobox 1): Kallmann syndrome (ORPHA:478, very frequent)
- HFE (homeostatic iron regulator): Symptomatic form of HFE-related hemochromatosis (ORPHA:465508, occasional)
- HS6ST1 (heparan sulfate 6-O-sulfotransferase 1): Kallmann syndrome (ORPHA:478, very frequent)
- IL17RD (interleukin 17 receptor D): Kallmann syndrome (ORPHA:478, very frequent)
- IRF4 (interferon regulatory factor 4): Whipple disease (ORPHA:3452, occasional)
- LMNB1 (lamin B1): Adult-onset autosomal dominant leukodystrophy (ORPHA:99027, occasional)
- MEN1 (menin 1): Prolactinoma (ORPHA:2965, very frequent)
- NDNF (neuron derived neurotrophic factor): Kallmann syndrome (ORPHA:478, very frequent)
- NDP (norrin cystine knot growth factor NDP): Norrie disease (ORPHA:649, frequent)
- NR0B1 (nuclear receptor subfamily 0 group B member 1): X-linked adrenal hypoplasia congenita (ORPHA:95702, frequent)
- PROK2 (prokineticin 2): Kallmann syndrome (ORPHA:478, very frequent)
- PROKR2 (prokineticin receptor 2): Kallmann syndrome (ORPHA:478, very frequent)
- SEMA3A (semaphorin 3A): Kallmann syndrome (ORPHA:478, very frequent)
- SOX10 (SRY-box transcription factor 10): Kallmann syndrome (ORPHA:478, very frequent)
- SPRY4 (sprouty RTK signaling antagonist 4): Kallmann syndrome (ORPHA:478, very frequent)
- TACR3 (tachykinin receptor 3): Kallmann syndrome (ORPHA:478, very frequent)
- WDR11 (WD repeat domain 11): Kallmann syndrome (ORPHA:478, very frequent)

Further genes annotated to more specific terms (45):
- AKT1 (AKT serine/threonine kinase 1)
- ATXN8 (ataxin 8)
- ATXN8OS (ATXN8 opposite strand lncRNA)
- BAP1 (BRCA1 associated deubiquitinase 1)
- BMP2 (bone morphogenetic protein 2)
- CACNA1G (calcium voltage-gated channel subunit alpha1 G)
- CDKN1B (cyclin dependent kinase inhibitor 1B)
- CDKN2B (cyclin dependent kinase inhibitor 2B)
- CMPK2 (cytidine/uridine monophosphate kinase 2)
- COQ2 (coenzyme Q2, polyprenyltransferase)
- FMR1 (fragile X messenger ribonucleoprotein 1)
- GNRH1 (gonadotropin releasing hormone 1)
- GNRHR (gonadotropin releasing hormone receptor)
- GPR101 (G protein-coupled receptor 101)
- GUCY1A1 (guanylate cyclase 1 soluble subunit alpha 1)
- HAMP (hepcidin antimicrobial peptide)
- HBB (hemoglobin subunit beta)
- HEXB (hexosaminidase subunit beta)
- HJV (hemojuvelin BMP co-receptor)
- JAM2 (junctional adhesion molecule 2)
- KISS1 (KiSS-1 metastasis suppressor)
- KISS1R (KISS1 receptor)
- MYORG (myogenesis regulating glycosidase)
- NAA60 (N-alpha-acetyltransferase 60, NatF catalytic subunit)
- NF2 (NF2, moesin-ezrin-radixin like (MERLIN) tumor suppressor)
- NHLH2 (nescient helix-loop-helix 2)
- NSMF (NMDA receptor synaptonuclear signaling and neuronal migration factor)
- PDGFB (platelet derived growth factor subunit B)
- PDGFRB (platelet derived growth factor receptor beta)
- PIGA (phosphatidylinositol glycan anchor biosynthesis class A)
- PIK3CA (phosphatidylinositol-4,5-bisphosphate 3-kinase catalytic subunit alpha)
- RRP12 (ribosomal RNA processing 12 homolog)
- SACS (sacsin molecular chaperone)
- SLC20A2 (solute carrier family 20 member 2)
- SLC40A1 (solute carrier family 40 member 1)
- SMARCB1 (SWI/SNF related BAF chromatin remodeling complex subunit B1)
- SMARCE1 (SWI/SNF related BAF chromatin remodeling complex subunit E1)
- SMO (smoothened, frizzled class receptor)
- SUFU (SUFU negative regulator of hedgehog signaling)
- TAC3 (tachykinin precursor 3)
- TERT (telomerase reverse transcriptase)
- TFR2 (transferrin receptor 2)
- TRAF7 (TNF receptor associated factor 7)
- TTR (transthyretin)
- XPR1 (xenotropic and polytropic retrovirus receptor 1)

Identifier: HP:0100639
Synonyms: Abnormal erection; Erectile abnormalities
Parent terms: is a Male sexual dysfunction
Child terms with annotated genes: Impotence (62); Autonomic erectile dysfunction (1); Priapism (1)
